EFNB2
Homo sapiens, miEAA, NPInter mature

microRNAs (41):
- hsa-miR-4308
- hsa-miR-221-3p
- hsa-miR-875-3p
- hsa-miR-3681-3p
- hsa-miR-27a-3p
- hsa-miR-15b-3p
- hsa-miR-377-3p
- hsa-miR-4312
- hsa-miR-590-3p
- hsa-miR-623
- hsa-miR-646
- hsa-miR-548c-3p
- hsa-miR-599
- hsa-miR-770-5p
- hsa-miR-27b-3p
- hsa-miR-216a-3p
- hsa-miR-218-1-3p
- hsa-miR-188-3p
- hsa-miR-211-5p
- hsa-miR-3161
- hsa-miR-627-5p
- hsa-miR-581
- hsa-miR-335-3p
- hsa-miR-331-3p
- hsa-miR-513a-3p
- hsa-miR-515-3p
- hsa-miR-29a-3p
- hsa-miR-141-3p
- hsa-miR-145-3p
- hsa-miR-659-3p
- hsa-miR-137-3p
- hsa-miR-204-5p
- hsa-miR-452-3p
- hsa-miR-579-3p
- hsa-miR-3144-3p
- hsa-miR-128-3p
- hsa-miR-519e-3p
- hsa-miR-629-3p
- hsa-miR-4287
- hsa-miR-130b-3p
- hsa-miR-6866-3p
